Set: KNS-62
Species: Homo sapiens
Database: Enrichr library DepMap WG CRISPR Screens Sanger CellLines 2019
Set type: genes whose CRISPR knockout reduces the fitness of a cancer cell line
Resource: https://depmap.org/

Genes (398):
WBP1 NOC4L KRTAP4-4 CYP4X1 UQCR11 DRD5 ZRSR2 USP8 MTPAP RANBP2 ABHD13 SGF29 BIRC6 SCAP STXBP3 VMA21 NOP53 PAF1 SETD2 RSPH9 TGFBRAP1 COX6A1 USP36 DHPS MED19
NOP2 IPPK ORC5 NDUFB4 LIMS4 THG1L UQCRB SVBP KRTAP9-6 CHMP1B KIF20A LUC7L2 NFYB SPRR2G RALBP1 NDUFA9 CAB39 AIFM1 PPP4R2 GLE1 ADCK2 UTP23 UQCRC1 CHMP5 NDUFA13
USP9X CMC1 ZNF85 CCDC174 MED16 DNMT1 UPK3BL1 GBP5 KXD1 ZNF236 PSMF1 IPO7 SCARB2 HSP90B1 MRPL51 CCDC144A VPS52 SNAP23 SYT15 POLR2M TRAPPC13 RBSN RNF4 DEFB114 ATAD1
CELSR2 LACTB RSRC2 VEZF1 FASN KLRC2 ASCC3 PLAC9 TBCC DHX33 PTPA ATP5PO YARS2 TPRKB SEC16A LCMT1 PTGER3 LCE5A HNRNPA2B1 IL36R KRTAP4-7 TELO2 CLASRP TOE1 HSPA13
CEPT1 VPS8 UTP3 LYRM7 COMP GAPDH POM121 TUBG2 RBM28 FAM91A1 BUD13 MAP1LC3B ATP5F1B PSG2 RABL3 PRP4K UBE2N ATP5PF MED29 SHQ1 KRT8 BTF3 VPS50 USP7 FAM86C1P
SFSWAP ZNF574 MICOS10 BARD1 PRAC1 DDX51 H2AC7 TMSB4Y RAB6A C12orf75 MAGED4 FAM25A GNGT1 CDK5RAP3 TADA2B VPS37A DDX55 CTDNEP1 MED23 MKRN2 PDAP1 ACTR1A MRPL47 ACIN1 MYRF
H2AC12 JUNB NOC3L ATP5PB VHL MRPS5 CTU1 COX6B1 CDK12 ATP5F1C STX4 KLF10 MLST8 MRPL44 IGLON5 TCP11X2 STARD7 GPATCH1 FECH KANSL1 NDUFA8 SLC25A38 TMSB15A MED8 CFLAR
GON4L NDUFS8 SURF6 ANLN AVPR1A HSPD1 NDUFA6 SNRNP48 MAGEA2 FRG2C COG3 VPS16 NASP NDUFB6 GOLGA8M NDUFA3 PAXBP1 H2BC21 MRPL10 TAF8 GEN1 UBE2S TAF2 ATP5PD PNISR
TP63 KAT5 MRPL55 H3C11 AK4 ARPC3 MYO15A SNAPIN NDUFS7 POLR1G EXTL3 SART1 GET3 PET117 CARNMT1 NFE2L3 METAP2 KRTAP4-8 ZC3H13 ING3 SFTA2 TIMM29 TIMM23 AKTIP UBA6
RPS19BP1 SLC25A5 MRPL57 ANAPC13 TIMM22 H3C15 COA5 NACA LIAS MRPS12 HGS TBL1XR1 NDUFB7 RAD9A PPAN-P2RY11 EXOC2 PSMB11 MED12 SLC9A1 EXOC8 SKA3 ACAP2 COX20 ACTB ZRANB2
EIF1AY NRBF2 ARL11 RPAIN EEF2KMT VCX2 KDM8 H4C11 CAMLG CDK6 CCNC NOTCH2NLA GAR1 FAR2 ZNF143 PCM1 YPEL5 POLR1E SCARF1 TAF5L REM1 DIS3 GOLT1B MED24 NECTIN4
MMS19 ARMC10 SLC25A28 IST1 POTEG LCE2B BDP1 MRPS34 EXOC5 SPAG5 RAB1A PSMG1 CD8B UQCRQ EIF3H POLR1D DROSHA NBAS NELFA ZNF486 TRIM49 ZNF320 TRIM37 MRPL24 SUCLA2
RWDD4 NDUFS5 CCDC93 RAB10 OXA1L ZNF285 LENG8 ACACA DCP2 MED26 MYBL2 SARS2 CNOT9 MRPL35 NDE1 CEP192 MATR3 WNK1 BAG4 RRP36 HUWE1 CFAP47 DDX3X RBM18 SSX5
EXOC1 SACK1D ALDOC VRK1 IL18 HSCB RFPL4A VPS35 TTF1 NDC1 PDSS1 MRPL41 AZGP1 STAMBP CMTR1 CUL2 EP400 COG1 CSDE1 H4C12 NUMA1 PFN1 HNRNPM GTF3C3 CIT
SUGP2 RFC1 PRPF39 RPL10 MRPL45 CYCS BRCA2 NXT1 CMC2 CCNB1 NDUFS2 SCAF1 ZNF593 ZNRD2 ARRB2 DDX11 TUBB2B EAPP DENND10 TFDP1 UQCRC2 AGAP6 CC2D1A GOT2 CPSF4
PSMC5 TADA3 GGT1 OSBP KCNJ9 GTF2IRD2B WWTR1 PIK3R4 ACAA2 RNF103-CHMP3 MARS2 BLM RABIF SRSF6 MRPL38 NOL11 RTEL1 ZMAT5 METAP1 SMG7 ZNF705D SNIP1 FOSL1
